Relations of Homo sapiens KIR2DS5 in curated interaction databases, through Pathway Commons

KIR2DS5 interacts with ALG9 (BioGRID) [PMID 33961781]; COPS6 (BioGRID) [PMID 21145461]; EDEM2 (BioGRID) [PMID 33961781]; FAM118B (BioGRID) [PMID 33961781]; FUBP1 (BioGRID) [PMID 33961781]; HLA-C (IntAct) [PMID 28685972]; HSPA5 (BioGRID) [PMID 36042349]; KIR2DS2 (IntAct/BioGRID) [PMID 26186194, 28514442, 33961781]; KIR2DS3 (BioGRID) [PMID 33961781]; KIR3DL3 (BioGRID) [PMID 33961781]; KIR3DP1 (BioGRID) [PMID 33961781]; METTL15 (BioGRID) [PMID 33961781]; NR2F2 (BioGRID) [PMID 33961781]; PARL (BioGRID) [PMID 33961781]; SH3BP4 (BioGRID) [PMID 33961781]; TUBB8 (BioGRID) [PMID 33961781]; TYROBP (IntAct) [PMID 18624290].